# Mesenchymal progenitor cell, Lung

Organism: Homo sapiens
Source: CellMarker 2.0
Tissue: Lung
Condition: normal

Marker genes (1):
- CD44 (CD44 molecule (IN blood group)): experiment (PMID 33822772)

Cell Ontology: CL:0000134
Papers: A CD44/Brg1 nuclear complex confers mesenchymal progenitor cells with enhanced fibrogenicity in idiopathic pulmonary fibrosis. JCI insight 2021 (PMID 33822772)
